Pathway: tryptophan degradation
Species: Homo sapiens
Database: HumanCyc, ConsensusPathDB

Genes (9):
- ACMSD (aminocarboxymuconate semialdehyde decarboxylase)
- AFMID (arylformamidase)
- DHTKD1 (dehydrogenase E1 and transketolase domain containing 1)
- KYNU (kynureninase)
- IDO2 (indoleamine 2,3-dioxygenase 2)
- KMO (kynurenine 3-monooxygenase)
- TDO2 (tryptophan 2,3-dioxygenase)
- IDO1 (indoleamine 2,3-dioxygenase 1)
- HAAO (3-hydroxyanthranilate 3,4-dioxygenase)
